immunodeficiency 32B
Homo sapiens, Rat Genome Database disease ontology annotations

A monocyte, dendritic cell, and NK cell deficiency characterized by defects in monocyte, dendritic cell, and natural killer (NK) cell development or function resulting recurrent infections particularly viral nfections that has material basis in homozygous or compound heterozygous mutation in the IRF8 gene on chromosome 16q24.1.

Identifier: DOID:0111985
Synonyms: IMD32B; IMMUNODEFICIENCY 32B, MONOCYTE AND DENDRITIC CELL DEFICIENCY, AUTOSOMAL RECESSIVE; IRF8 DEFICIENCY, AUTOSOMAL RECESSIVE; monocyte and dendritic cell deficiency, autosomal recessive
Parent terms: is a autosomal recessive disease; is a monocyte, dendritic cell, and NK cell deficiency; is a leukocyte disease
Evidence codes: IAGP association of genotype and phenotype

Genes annotated directly (1):
- IRF8 (interferon regulatory factor 8): IAGP from ClinVar; IAGP from OMIM; IAGP from ClinVar PMID:16199547; 4 more
